Organism: Gallus gallus
Source: Gene Ontology annotations
Aspect: biological process
Evidence codes: IEA electronic annotation

Genes annotated directly (1):
- SRC (SRC proto-oncogene, non-receptor tyrosine kinase): involved in, IEA

Further genes annotated to more specific terms (2):
- PROM2 (prominin 2)
- UNC119 (unc-119 lipid binding chaperone)

GO term: regulation of caveolin-mediated endocytosis
Any process that modulates the frequency, rate or extent of caveolin-mediated endocytosis.
Identifier: GO:2001286
Synonyms: regulation of caveolae-dependent endocytosis; regulation of caveolae-mediated endocytosis; regulation of caveolin-dependent endocytosis
Parent terms: is a regulation of endocytosis; is a regulation of vesicle-mediated transport
Regulates: regulates caveolin-mediated endocytosis
Child terms with annotated genes: negative regulation of caveolin-mediated endocytosis (2)
